# ATP-activated inward rectifier potassium channel activity

Organism: Danio rerio
Source: Gene Ontology annotations
Aspect: molecular function
Evidence codes: IMP mutant phenotype

Enables the transmembrane transfer of a potassium ion by an inwardly-rectifying voltage-gated channel, where the inward rectification is due to a voltage-dependent block of the channel pore by ATP. An inwardly rectifying current-voltage relation is one where at any given driving force the inward flow of K+ ions exceeds the outward flow for the opposite driving force.

Genes annotated directly (1):
- abcc9 (ATP binding cassette subfamily C member 9): enables, IMP PMID:31575858

Identifier: GO:0015272
Parent terms: is a inward rectifier potassium channel activity
